Phenotype: abnormal noradrenaline level
Species: Mus musculus
Database: Mouse Genome Informatics, Mammalian Phenotype annotations of single-gene genotypes
Description: aberrant amount of the hormone secreted by the adrenal medulla and acts as a neurotransmitter in the sympathetic peripheral nervous system and in some tracts of the CNS; noradrenaline is the demethylated biosynthetic precursor of epinephrine
Identifier: MP:0003964
Synonyms: abnormal adrenal noradrenaline level; abnormal adrenal norepinephrine level; abnormal norepinephrine level
Parent terms: is a abnormal hormone level; is a abnormal catecholamine level
Child terms with annotated genes: abnormal circulating noradrenaline level (17); decreased noradrenaline level (24); increased noradrenaline level (27)

Genes whose perturbation gives this phenotype (15):
- Slc18a2 (solute carrier family 18 (vesicular monoamine), member 2): Slc18a2<tm1Edw>/Slc18a2<tm1Edw> PMID:9427250; Slc18a2<tm1Edw>/Slc18a2<+> PMID:9427250; Slc18a2<tm2Kmo>/Slc18a2<tm2Kmo> PMID:11463816
- Ubr3 (ubiquitin protein ligase E3 component n-recognin 3): Ubr3<tm1Ytkw>/Ubr3<tm1Ytkw> PMID:17462990
- Tacr1 (tachykinin receptor 1): Tacr1<tm1Sph>/Tacr1<tm1Sph> PMID:9748515
- Ddc (dopa decarboxylase): Ddc<tm1.1Nwlh>/Ddc<tm1.1Nwlh> PMID:23275025
- Th (tyrosine hydroxylase): Th<tm1Tna>/Th<tm1Tna> PMID:7592982; Th<tm1Tna>/Th<+> PMID:10704516; Th<tm1Srt>/Th<tm1Srt> PMID:10212311
- Ntf3 (neurotrophin 3): Ntf3<tm1Jae>/Ntf3<+> PMID:11015591
- Phox2b (paired-like homeobox 2b): Phox2b<tm1Jbr>/Phox2b<tm1Jbr> PMID:10360575; Phox2b<tm1(Phox2a)Mist>/Phox2b<tm1(Phox2a)Mist> PMID:16319924
- Mrap2 (melanocortin 2 receptor accessory protein 2): Mrap2<tm1.1Maj>/Mrap2<tm1.1Maj> PMID:23869016
- Stat6 (signal transducer and activator of transcription 6): Stat6<tm1Gru>/Stat6<tm1Gru> PMID:22101429
- Ffar3 (free fatty acid receptor 3): Ffar3<tm1Gzt>/Ffar3<tm1Gzt> PMID:21518883
- Atp7a (ATPase, copper transporting, alpha polypeptide): Atp7a<Mo-blo>/Y PMID:4858102
- Slc6a2 (solute carrier family 6 (neurotransmitter transporter, noradrenalin), member 2): Slc6a2<tm1Mca>/Slc6a2<tm1Mca> PMID:11124980; Slc6a2<tm1.1Mkh>/Slc6a2<tm1.1Mkh> PMID:23580201; Slc6a2<tm1.1Mkh>/Slc6a2<+> PMID:23580201
- Nr4a2 (nuclear receptor subfamily 4, group A, member 2): Nr4a2<tm1Tpe>/Nr4a2<+> PMID:17457314
- Slitrk1 (SLIT and NTRK-like family, member 1): Slitrk1<tm1Jaru>/Slitrk1<tm1Jaru> PMID:18794888
- Taar1 (trace amine-associated receptor 1): Taar1<tm1Tdw>/Taar1<tm1Tdw> PMID:17212650

Further genes annotated to more specific terms (46):
- Acvrl1 (activin A receptor, type II-like 1)
- Adipoq (adiponectin, C1Q and collagen domain containing)
- Agrp (agouti related neuropeptide)
- Agtr2 (angiotensin II receptor, type 2)
- Aldh7a1 (aldehyde dehydrogenase family 7, member A1)
- Alkal2 (ALK and LTK ligand 2)
- Arhgef10 (Rho guanine nucleotide exchange factor 10)
- Bmal1 (basic helix-loop-helix ARNT like 1)
- Braf (B-Raf proto-oncogene, serine/threonine kinase)
- C2cd5 (C2 calcium-dependent domain containing 5)
- Cacna1a (calcium channel, voltage-dependent, P/Q type, alpha 1A subunit)
- Celf6 (CUGBP, Elav-like family member 6)
- Chga (chromogranin A)
- Crh (corticotropin releasing hormone)
- Cyp11a1 (cytochrome P450, family 11, subfamily a, polypeptide 1)
- Dbh (dopamine beta hydroxylase)
- Egln3 (egl-9 family hypoxia-inducible factor 3)
- Epas1 (endothelial PAS domain protein 1)
- Erbb3 (erb-b2 receptor tyrosine kinase 3)
- Gch1 (GTP cyclohydrolase 1)
- Gnas (GNAS complex locus)
- Hint2 (histidine triad nucleotide binding protein 2)
- Hnl (hypothalamic norepinephrine level)
- Htr1a (5-hydroxytryptamine (serotonin) receptor 1A)
- Kcnj6 (potassium inwardly-rectifying channel, subfamily J, member 6)
- Kl (klotho)
- Lrtm2 (leucine-rich repeats and transmembrane domains 2)
- Ly6e (lymphocyte antigen 6 family member E)
- Maoa (monoamine oxidase A)
- Mecp2 (methyl CpG binding protein 2)
- Npas2 (neuronal PAS domain protein 2)
- Nr3c1 (nuclear receptor subfamily 3, group C, member 1)
- Pah (phenylalanine hydroxylase)
- Pdc (phosducin)
- Pnmt (phenylethanolamine-N-methyltransferase)
- Prkn (parkin RBR E3 ubiquitin protein ligase)
- Pts (6-pyruvoyl-tetrahydropterin synthase)
- Rnf180 (ring finger protein 180)
- Rora (RAR-related orphan receptor alpha)
- Rtl4 (retrotransposon Gag like 4)
- Sgce (sarcoglycan, epsilon)
- Spr (sepiapterin reductase)
- Tafa1 (TAFA chemokine like family member 1)
- Vav2 (vav guanine nucleotide exchange factor 2)
- Vav3 (vav guanine nucleotide exchange factor 3)
- Vgf (VGF nerve growth factor inducible)
